Set: cxcl12
Organism: Homo sapiens
Source: Harmonizome dataset GeneRIF Biological Term Annotations
Set type: biological term
Association: gene-biological term associations from literature-supported statements describing functions of genes
Measurement: association by literature curation
chemokine (C-X-C motif) ligand 12. This antimicrobial gene encodes a stromal cell-derived alpha chemokine member of the intercrine family. The encoded protein functions as the ligand for the G-protein coupled receptor, chemokine (C-X-C motif) receptor 4, and plays a role in many diverse cellular functions, including embryogenesis, immune surveillance, inflammation response, tissue homeostasis, and tumor growth and metastasis. Mutations in this gene are associated with resistance to human immunodeficiency virus type 1 infections. Multiple transcript variants encoding different isoforms have been found for this gene. [provided by RefSeq, Sep 2014] (NCBI Entrez Gene Database, 6387)

Genes (110):
- ACKR3 (atypical chemokine receptor 3)
- AKT1 (AKT serine/threonine kinase 1)
- ANO1 (anoctamin 1)
- AR (androgen receptor)
- AREG (amphiregulin)
- ARRB2 (arrestin beta 2)
- ATF3 (activating transcription factor 3)
- BAX (BCL2 associated X, apoptosis regulator)
- BCL2 (BCL2 apoptosis regulator)
- BCL2L11 (BCL2 like 11)
- C3 (complement C3)
- CCL17 (C-C motif chemokine ligand 17)
- CCL19 (C-C motif chemokine ligand 19)
- CCL2 (C-C motif chemokine ligand 2)
- CCL27 (C-C motif chemokine ligand 27)
- CCL5 (C-C motif chemokine ligand 5)
- CCR5 (C-C motif chemokine receptor 5)
- CD34 (CD34 molecule)
- CD82 (CD82 molecule)
- CDH1 (cadherin 1)
- CDH6 (cadherin 6)
- CEBPB (CCAAT enhancer binding protein beta)
- CFTR (CF transmembrane conductance regulator)
- CIITA (class II major histocompatibility complex transactivator)
- COL1A1 (collagen type I alpha 1 chain)
- CTSB (cathepsin B)
- CX3CL1 (C-X3-C motif chemokine ligand 1)
- CX3CR1 (C-X3-C motif chemokine receptor 1)
- CXCL1 (C-X-C motif chemokine ligand 1)
- CXCL10 (C-X-C motif chemokine ligand 10)
- CXCL11 (C-X-C motif chemokine ligand 11)
- CXCL12 (C-X-C motif chemokine ligand 12)
- CXCL13 (C-X-C motif chemokine ligand 13)
- CXCL2 (C-X-C motif chemokine ligand 2)
- CXCL8 (C-X-C motif chemokine ligand 8)
- CXCL9 (C-X-C motif chemokine ligand 9)
- CXCR2 (C-X-C motif chemokine receptor 2)
- CXCR3 (C-X-C motif chemokine receptor 3)
- CXCR4 (C-X-C motif chemokine receptor 4)
- DNMT1 (DNA methyltransferase 1)
- DNMT3B (DNA methyltransferase 3 beta)
- DPP4 (dipeptidyl peptidase 4)
- DPP8 (dipeptidyl peptidase 8)
- EGFR (epidermal growth factor receptor)
- EPAS1 (endothelial PAS domain protein 1)
- EPS8 (EGFR pathway substrate 8, signaling adaptor)
- ESR1 (estrogen receptor 1)
- FLT3 (fms related receptor tyrosine kinase 3)
- FOXM1 (forkhead box M1)
- FOXP3 (forkhead box P3)
- GATA2 (GATA binding protein 2)
- GNAI1 (G protein subunit alpha i1)
- GNAI2 (G protein subunit alpha i2)
- HAVCR2 (hepatitis A virus cellular receptor 2)
- HMGB1 (high mobility group box 1)
- HRH4 (histamine receptor H4)
- ICAM1 (intercellular adhesion molecule 1)
- IFNG (interferon gamma)
- IL18 (interleukin 18)
- IRF8 (interferon regulatory factor 8)
- ITGA4 (integrin subunit alpha 4)
- ITGA5 (integrin subunit alpha 5)
- ITGAL (integrin subunit alpha L)
- ITGB1 (integrin subunit beta 1)
- ITGB3 (integrin subunit beta 3)
- ITK (IL2 inducible T cell kinase)
- JAK2 (Janus kinase 2)
- JAK3 (Janus kinase 3)
- LCK (LCK proto-oncogene, Src family tyrosine kinase)
- LCP1 (lymphocyte cytosolic protein 1)
- LCP2 (lymphocyte cytosolic protein 2)
- LRP1 (LDL receptor related protein 1)
- MAPK1 (mitogen-activated protein kinase 1)
- MAPK14 (mitogen-activated protein kinase 14)
- MAPK3 (mitogen-activated protein kinase 3)
- MARCO (macrophage receptor with collagenous structure)
- MIF (macrophage migration inhibitory factor)
- MMP13 (matrix metallopeptidase 13)
- MMP14 (matrix metallopeptidase 14)
- MMP9 (matrix metallopeptidase 9)
- MYD88 (MYD88 innate immune signal transduction adaptor)
- NCOA1 (nuclear receptor coactivator 1)
- NCOA2 (nuclear receptor coactivator 2)
- NFKB1 (nuclear factor kappa B subunit 1)
- NGF (nerve growth factor)
- NGFR (nerve growth factor receptor)
- NOS2 (nitric oxide synthase 2)
- NPM1 (nucleophosmin 1)
- NR2F1 (nuclear receptor subfamily 2 group F member 1)
- PF4 (platelet factor 4)
- PIK3CG (phosphatidylinositol-4,5-bisphosphate 3-kinase catalytic subunit gamma)
- PPBP (pro-platelet basic protein)
- PTEN (phosphatase and tensin homolog)
- RACGAP1 (Rac GTPase activating protein 1)
- ROCK1 (Rho associated coiled-coil containing protein kinase 1)
- SDC4 (syndecan 4)
- SH2D2A (SH2 domain containing 2A)
- SNAI2 (snail family transcriptional repressor 2)
- THBS1 (thrombospondin 1)
- THOC5 (THO complex subunit 5)
- TICAM2 (TIR domain containing adaptor molecule 2)
- TNFAIP3 (TNF alpha induced protein 3)
- TP53 (tumor protein p53)
- TPBG (trophoblast glycoprotein)
- VAV1 (vav guanine nucleotide exchange factor 1)
- VEGFA (vascular endothelial growth factor A)
- VTRNA2-1 (vault RNA 2-1)
- WAS (WASP actin nucleation promoting factor)
- WWP1 (WW domain containing E3 ubiquitin protein ligase 1)
- ZAP70 (zeta chain of T cell receptor associated protein kinase 70)
